GO0005581 collagen
Mus musculus, miEAA, miRWalk GO mature

microRNAs (18):
mmu-miR-181a-5p, mmu-miR-340-5p, mmu-miR-30e-5p, mmu-miR-124-3p, mmu-miR-17-5p, mmu-miR-541-5p, mmu-miR-223-3p, mmu-miR-320-3p, mmu-miR-26a-5p, mmu-miR-9-5p, mmu-miR-29b-3p, mmu-miR-24-3p, mmu-let-7b-5p, mmu-miR-324-3p, mmu-miR-29a-3p, mmu-miR-15a-5p, mmu-miR-758-3p, mmu-miR-29c-3p
